# skeletal muscle contraction

Organism: Homo sapiens
Source: Harmonizome dataset GO Biological Process Annotations 2023
Set type: biological process
Association: gene-biological process associations from curated gene annotations
Measurement: association by literature curation

A process in which force is generated within skeletal muscle tissue, resulting in a change in muscle geometry. Force generation involves a chemo-mechanical energy conversion step that is carried out by the actin/myosin complex activity, which generates force through ATP hydrolysis. In the skeletal muscle, the muscle contraction takes advantage of an ordered sarcomeric structure and in most cases it is under voluntary control. (Gene Ontology, GO_0003009)

Genes (20):
CCDC78, CHRNA1, JSRP1, MYH3, MYH7, MYH7B, MYH8, PVALEF, RCSD1, STAC, STAC2, STAC3, TCAP, TNNC1, TNNC2, TNNI1, TNNI2, TNNI3, TNNT1, TNNT3

Link: http://amigo.geneontology.org/amigo/term/GO_0003009
